# Morning/evening chronotype 1180

Organism: Homo sapiens
Source: Enrichr library UK Biobank GWAS v1
Set type: genes mapped to variants associated with a trait
Resource: https://www.ukbiobank.ac.uk/tag/gwas/

Genes (144):
- ATP2B1 (ATPase plasma membrane Ca2+ transporting 1)
- ASPRV1 (aspartic peptidase retroviral like 1)
- RORB (RAR related orphan receptor B)
- MTNR1B (melatonin receptor 1B)
- IP6K1 (inositol hexakisphosphate kinase 1)
- MTCH2 (mitochondrial carrier 2)
- RPS6KA6 (ribosomal protein S6 kinase A6)
- IFT54 (intraflagellar transport 54)
- JHY (junctional cadherin complex regulator)
- ECE1 (endothelin converting enzyme 1)
- SEM1 (SEM1 26S proteasome subunit)
- FOXP2 (forkhead box P2)
- ROBO2 (roundabout guidance receptor 2)
- HNF4G (hepatocyte nuclear factor 4 gamma)
- NALF2 (NALCN channel auxiliary factor 2)
- FAM185A (family with sequence similarity 185 member A)
- NPHS2 (NPHS2 stomatin family member, podocin)
- IL1RAPL1 (interleukin 1 receptor accessory protein like 1)
- ARHGAP15 (Rho GTPase activating protein 15)
- PCDH18 (protocadherin 18)
- LIN52 (lin-52 DREAM MuvB core complex component)
- DGKG (diacylglycerol kinase gamma)
- DCDC2C (doublecortin domain containing 2C)
- TARS2 (threonyl-tRNA synthetase 2, mitochondrial)
- DIAPH3 (diaphanous related formin 3)
- ALG10B (ALG10 alpha-1,2-glucosyltransferase B)
- TRPS1 (transcriptional repressor GATA binding 1)
- STK31 (serine/threonine kinase 31)
- EXOC4 (exocyst complex component 4)
- ZBTB9 (zinc finger and BTB domain containing 9)
- TOX3 (TOX high mobility group box family member 3)
- ATP11B (ATPase phospholipid transporting 11B (putative))
- CUX1 (cut like homeobox 1)
- MED9 (mediator complex subunit 9)
- TNRC6B (trinucleotide repeat containing adaptor 6B)
- CD59 (CD59 molecule (CD59 blood group))
- ALG10 (ALG10 alpha-1,2-glucosyltransferase)
- PCDH15 (protocadherin related 15)
- CAMP (cathelicidin antimicrobial peptide)
- KLHL1 (kelch like family member 1)
- CSPG5 (chondroitin sulfate proteoglycan 5)
- TENM2 (teneurin transmembrane protein 2)
- SATB1 (SATB homeobox 1)
- PER3 (period circadian regulator 3)
- VIP (vasoactive intestinal peptide)
- ST18 (ST18 C2H2C-type zinc finger transcription factor)
- AK5 (adenylate kinase 5)
- NMUR2 (neuromedin U receptor 2)
- TMEM164 (transmembrane protein 164)
- KBTBD2 (kelch repeat and BTB domain containing 2)
- SYNPR (synaptoporin)
- FSHR (follicle stimulating hormone receptor)
- AVPR1A (arginine vasopressin receptor 1A)
- IER5L (immediate early response 5 like)
- NDUFA6 (NADH:ubiquinone oxidoreductase subunit A6)
- DUSP26 (dual specificity phosphatase 26)
- GADD45G (growth arrest and DNA damage inducible gamma)
- NUDT12 (nudix hydrolase 12)
- PLCL1 (phospholipase C like 1 (inactive))
- EXD3 (exonuclease 3'-5' domain containing 3)
- SEC11C (SEC11 homolog C, signal peptidase complex subunit)
- RPRD2 (regulation of nuclear pre-mRNA domain containing 2)
- ADGRL4 (adhesion G protein-coupled receptor L4)
- MEF2C (myocyte enhancer factor 2C)
- NXF5 (nuclear RNA export factor 5)
- PDE1C (phosphodiesterase 1C)
- PER1 (period circadian regulator 1)
- LRRC17 (leucine rich repeat containing 17)
- SHISA5 (shisa family member 5)
- BARHL2 (BarH like homeobox 2)
- PATJ (PATJ crumbs cell polarity complex component)
- DDI2 (DDI proteasomal shuttling factor 2)
- SLC26A5 (solute carrier family 26 member 5)
- USP34 (ubiquitin specific peptidase 34)
- GFRAL (GDNF family receptor alpha like)
- DDC (dopa decarboxylase)
- INO80D (INO80 complex subunit D)
- PTPRD (protein tyrosine phosphatase receptor type D)
- TMCO4 (transmembrane and coiled-coil domains 4)
- SYPL2 (synaptophysin like 2)
- CLNK (cytokine dependent hematopoietic cell linker)
- PHACTR1 (phosphatase and actin regulator 1)
- AP2B1 (adaptor related protein complex 2 subunit beta 1)
- NXF2B (nuclear RNA export factor 2B)
- TMEM170B (transmembrane protein 170B)
- BICC1 (BicC family RNA binding protein 1)
- PIGN (phosphatidylinositol glycan anchor biosynthesis class N)
- PRR20A (proline rich 20A)
- ZNF521 (zinc finger protein 521)
- PIGK (phosphatidylinositol glycan anchor biosynthesis class K)
- GPR6 (G protein-coupled receptor 6)
- QARS
- PITPNC1 (phosphatidylinositol transfer protein cytoplasmic 1)
- HES7 (hes family bHLH transcription factor 7)
- HES6 (hes family bHLH transcription factor 6)
- TINAG (tubulointerstitial nephritis antigen)
- PIK3C3 (phosphatidylinositol 3-kinase catalytic subunit type 3)
- COPZ1 (coat protein complex I subunit zeta 1)
- CADM2 (cell adhesion molecule 2)
- TFEC (transcription factor EC)
- RASD1 (ras related dexamethasone induced 1)
- KLHL20 (kelch like family member 20)
- POP5 (POP5 ribonuclease P/MRP subunit)
- LRFN5 (leucine rich repeat and fibronectin type III domain containing 5)
- PCSK2 (proprotein convertase subtilisin/kexin type 2)
- ARMCX2 (armadillo repeat containing X-linked 2)
- LRRTM4 (leucine rich repeat transmembrane neuronal 4)
- CAMKMT (calmodulin-lysine N-methyltransferase)
- ESYT3 (extended synaptotagmin 3)
- PPM1L (protein phosphatase, Mg2+/Mn2+ dependent 1L)
- TFAP2B (transcription factor AP-2 beta)
- PPP5D1P (PPP5 tetratricopeptide repeat domain containing 1, pseudogene)
- CPNE8 (copine 8)
- FBXO33 (F-box protein 33)
- HCRTR2 (hypocretin receptor 2)
- FTO (FTO alpha-ketoglutarate dependent dioxygenase)
- MEIS1 (Meis homeobox 1)
- ABCG8 (ATP binding cassette subfamily G member 8)
- GPR75-ASB3 (GPR75-ASB3 readthrough)
- GRIA1 (glutamate ionotropic receptor AMPA type subunit 1)
- HNRNPD (heterogeneous nuclear ribonucleoprotein D)
- HTR6 (5-hydroxytryptamine receptor 6)
- GRB10 (growth factor receptor bound protein 10)
- CLN5 (CLN5 lysosomal BMP synthase)
- POU3F4 (POU class 3 homeobox 4)
- PKHD1 (PKHD1 ciliary IPT domain containing fibrocystin/polyductin)
- TMEM107 (transmembrane protein 107)
- RAB40AL (RAB40A like)
- CRIM1 (cysteine rich transmembrane BMP regulator 1)
- BEGAIN (brain enriched guanylate kinase associated)
- ATAD2B (ATPase family AAA domain containing 2B)
- NOL4 (nucleolar protein 4)
- ZCCHC7 (zinc finger CCHC-type containing 7)
- SCAF11 (SR-related CTD associated factor 11)
- ALKBH3 (alkB homolog 3, alpha-ketoglutarate dependent dioxygenase)
- GNAO1 (G protein subunit alpha o1)
- CXCL3 (C-X-C motif chemokine ligand 3)
- UNC5D (unc-5 netrin receptor D)
- AKAIN1 (A-kinase anchor inhibitor 1)
- GPR52 (G protein-coupled receptor 52)
- ZNF804A (zinc finger protein 804A)
- PMFBP1 (polyamine modulated factor 1 binding protein 1)
- RGS16 (regulator of G protein signaling 16)
- SDIM1 (stress responsive DNAJB4 interacting membrane protein 1)
